Organism: Mus musculus
Source: Mouse Genome Informatics, Mammalian Phenotype annotations of single-gene genotypes

Genes whose perturbation gives this phenotype (32):
- Ctnnb1 (catenin beta 1): Ctnnb1<Bfc>/Ctnnb1<+> PMID:10932191
- Dnmt3b (DNA methyltransferase 3B): Dnmt3b<tm6Enl>/Dnmt3b<tm6Enl> PMID:16501171
- Bey (bulgy-eye): Bey/Bey<+> PMID:9626498
- Alx4 (aristaless-like homeobox 4): Alx4<Lst-2J>/Alx4<Lst-2J> PMID:25673119
- Fgfr2 (fibroblast growth factor receptor 2): Fgfr2<tm4Lni>/Fgfr2<+> PMID:15316116; Fgfr2<tm3.1Cxd>/Fgfr2<+> PMID:18242159
- Ptch1 (patched 1): Ptch1<mes>/Ptch1<mes>
- Tet1 (tet methylcytosine dioxygenase 1): Tet1<tuft>/Tet1<tuft> PMID:22246904
- Raf1 (Raf1 proto-oncogene, serine/threonine kinase): Raf1<tm1.1Bgn>/Raf1<+> PMID:21339642
- Sh3pxd2b (SH3 and PX domains 2B): Sh3pxd2b<Gt(GST_1527_E5)Lex>/Sh3pxd2b<Gt(GST_1527_E5)Lex> PMID:20137777
- Arsb (arylsulfatase B): Arsb<m1J>/Arsb<m1J>
- Ror2 (receptor tyrosine kinase-like orphan receptor 2): Ror2<tm1Ymi>/Ror2<tm1Ymi> PMID:14745966
- Fgfr1 (fibroblast growth factor receptor 1): Fgfr1<tm2.1Cxd>/Fgfr1<tm2.1Cxd> PMID:10942429; Fgfr1<tm2.1Cxd>/Fgfr1<+> PMID:10942429
- Kras (Kras proto-oncogene, GTPase): Kras<tm4.1Bbd>/Kras<tm4.1Bbd> PMID:25359213
- Ltbp3 (latent transforming growth factor beta binding protein 3): Ltbp3<blfc>/Ltbp3<blfc>
- Pfas (phosphoribosylformylglycinamidine synthase (FGAR amidotransferase)): Pfas<Sofa>/Pfas<+>
- Idua (iduronidase, alpha-L): Idua<tm1Clk>/Idua<tm1Clk> PMID:9660052
- Fgfr3 (fibroblast growth factor receptor 3): Fgfr3<tm1.1Aomw>/Fgfr3<tm1.1Aomw> PMID:19086028
- Prickle1 (prickle planar cell polarity protein 1): Prickle1<tm1Asw>/Prickle1<tm1Asw> PMID:25190059; Prickle1<tm1Asw>/Prickle1<tm1.2Asw> PMID:25190059
- Crkl (Crk like proto-oncogene, adaptor protein): Crkl<tm1Imo>/Crkl<tm1Imo> PMID:11242111
- Lpar1 (lysophosphatidic acid receptor 1): Lpar1<tm1Jch>/Lpar1<tm1Jch> PMID:11087877; Lpar1<tm1Mcox>/Lpar1<tm1Mcox> PMID:14697676
- Lztr1 (leucine-zipper-like transcriptional regulator, 1): Lztr1<em2Tumg>/Lztr1<+> PMID:39352760
- Hnrnph2 (heterogeneous nuclear ribonucleoprotein H2): Hnrnph2<em2Jpat>/Y PMID:37463454; Hnrnph2<em1Jpat>/Y PMID:37463454
- Sos1 (SOS Ras/Rac guanine nucleotide exchange factor 1): Sos1<tm1.2Rak>/Sos1<tm1.2Rak> PMID:21041952; Sos1<tm1.2Rak>/Sos1<+> PMID:21041952
- Fgf9 (fibroblast growth factor 9): Fgf9<Eks>/Fgf9<Eks> PMID:12140681
- Mks1 (MKS transition zone complex subunit 1): Mks1<tm1a(EUCOMM)Wtsi>/Mks1<tm1a(EUCOMM)Wtsi> PMID:23454480
- Sp8 (trans-acting transcription factor 8): Sp8<tm1Smb>/Sp8<tm1Smb> PMID:23872235
- frg: frg/frg
- B3glct (beta-3-glucosyltransferase): B3glct<tm1b(KOMP)Wtsi>/B3glct<tm1b(KOMP)Wtsi> PMID:31600785; B3glct<tm1.2Nari>/B3glct<tm1.2Nari> PMID:31600785
- Rreb1 (ras responsive element binding protein 1): Rreb1<em1Rtpl>/Rreb1<+> PMID:32938917
- Tmem53 (transmembrane protein 53): Tmem53<em1Ikeg>/Tmem53<em1Ikeg> PMID:33824347
- Ptpn11 (protein tyrosine phosphatase, non-receptor type 11): Ptpn11<tm4.2Bgn>/Ptpn11<+> PMID:21339643; Ptpn11<tm1.1Ics>/Ptpn11<+> PMID:25288766
- Tbx15 (T-box 15): Tbx15<tm1Akis>/Tbx15<tm1Akis> PMID:15652702

Phenotype: ocular hypertelorism
increased interpupillary distance, i.e. increased distance between the center of the pupils of the two eyes
Identifier: MP:0001300
Synonyms: excessive orbital separation; increased distance between the eye sockets; increased distance between the eyes; increased interorbital distance; wide set eyes; wide-set eyes
Parent terms: is a abnormal eye distance/ position
